Organism: Homo sapiens
Source: ChEA3 tissue library, all tissues
Content: genes co-expressed with the factor in samples of this tissue

Co-expressed genes (300):
RP11-744K17.3, FDPSP5, SEPHS1P6, ALG1L12P, OXCT1, ANTXR2, KCNQ5, RP11-153M7.1, EIF3E, RMI1, PUM2, AC110615.1, PRRG2, RP11-478C6.4, SEC14L1P1, PM20D2, SS18L1, GDAP2, HAUS1P2, NHP2P1, CTD-2554C21.2, RP5-892G5.2, SMC5, VTA1, RP11-568K15.1,
GNAQ, MGAT4D, ERCC5, RPL23AP64, CCDC42, ZNF518B, ATP2C1, RPL29P24, CENPO, RAP1A, SVOPL, UTP14C, UCHL5, UBL3, TXLNG, DARS1, CTD-2515H24.1, ZSCAN32, CUL4A, TMEM165, HAUS1, ATPAF1, HOXA7, HAUS1P1, ZNF813,
KCTD21, DTNBP1, POFUT1, TMEM126B, IER3IP1, NPIPB1P, CTD-2643K12.1, RP11-551L14.8, TPT1P6, ACAD8, USO1, MMUT, CTC-329H14.1, BTF3P2, PPIP5K2, CDCA5, NAP1L1, CGGBP1, SELP, RP11-700P18.1, NPM1P9, RPL17P41, SCNN1D, CLPX, TFAP2E,
CTPS2, AC008592.3, RP11-163G10.2, TESPA1, TTC3P1, AC098614.1, LPGAT1, SIN3A, NCBP2, RPSAP69, MTCYBP16, RTL6, GNA12, TSPYL5, ZNF775, RPS24P13, MICU2, ERCC6, AP1AR, EXOC1, TIMM17A, TMEM123, YBX1P10, CYFIP2, CBX8,
BTF3P9, KCNMB3, RP3-340B19.2, FAM86C1P, RPL12P10, IPO11, CERS6, RPS3AP43, RBM33, CTD-2514C3.1, RASA2, RGSL1, EAPP, MAP7, PPP4R3A, PPAT, RPS2P24, WAPL, RPSAP74, RAB18, RCHY1, NR2C2, DHFRP1, TMPRSS12, FAM86JP,
KDM3B, NUFIP2, VCPKMT, MAB21L4, NPM1P21, RPL7AP34, RPL24P7, ZNF277, TIGAR, MZT1, HPS3, GGA3, LIMS4, DNAJB5P1, RBBP4P1, HTATSF1, ZNF235, RP11-39C10.1, RP11-606M12.1, NUP153, DOLK, UBE2Q2, AC068522.4, FOCAD, TGFBR1,
CTD-2158P22.1, BMS1P17, SNAI3, STK26, PAICSP4, HARS2, AC244489.1, MPND, KLRA1P, TMEM220, REV1, RP1-217P22.2, TM9SF3, RP11-390K5.1, MOSMO, KMT5B, BX255923.2, LIG4, EGLN1, MAGEE1, PLK2, SERBP1P5, C21orf91, RP1-89D4.1, DCAF10,
ATP8A2P3, TMED5, RPS3AP41, SLC9A7, DDX50, FBXL4, RPSAP52, MMADHC, RPSAP5, LBR, MAST2, NAPG, PPP1R3F, LPIN2, MKI67, CTD-2179L22.1, POLI, NPM1P39, EIF3EP1, NDUFAF7, NPM1P34, RPSAP15, B3GLCT, PRIMPOL, POM121L1P,
CLASP2, GADL1, RP1-140J1.4, RWDD2A, ZSWIM6, POLR3D, ZNHIT2, RP11-616L12.4, FXR2, RPL9P7, MARK1, ZNF24, PUM1, MRFAP1L1, HPRT1, CC2D1B, PCGF6, COQ7, NFS1, BTBD1, CREBZF, CEP295, TRIM13, IDNK, RPL9P25,
NRAS, TPT1, RAD21, CCT4, UBTFL11, NOL8, AC006042.8, EIF3LP2, KIAA0753, PMS2CL, CD164, GTF2F2, BTG3, PTPN11, LDLRAD3, RPL5P12, CLTC, INPP4B, STARD7, RPL31P61, GNPTAB, PLA2G12A, SASS6, NPM1P33, TIAL1,
RPS3A, PYURF, RPSAP47, BRAF, HEATR3, CH17-39B16.1, PLXDC2, TGFBRAP1, PCDHA14, GRSF1, SNRPEP6, RPN1, NDC1, IWS1, FBXO5, KAT6A, SRD5A3, ZBTB2, ZNF391, RPL7P4, BBS7, DNAJB14, C1QTNF6, CSTF2T, ENOX1,
SP1, SOCS5, NPIPA5, RALA, TNFSF4, RNF24, CSMD2, TVP23B, ATAD1, NAA16, PGM2, HTATIP2, HJURP, EIF2B4, GTF2IRD2P1, RBM14-RBM4, TPT1P9, HNRNPU, SP140L, PSMC1, GEMIN7, UBE2H, PITHD1, LRRC47, PMCHL1

Transcription factor: ZBTB6 (zinc finger and BTB domain containing 6)
